Gene list: TE9
Species: Homo sapiens
Database: Harmonizome dataset CCLE Cell Line Gene Expression Profiles
Description: A immortal human esophagus-derived cell line cell that has the characteristics: Human esophageal squamous cell carcinoma (poorly differentiated) cell line. Not transplantable to nude mouse. TKG0260 (Deposited from Tohoku Univ.). (Cell Line Ontology, CLO_0051379)
Set type: cell line
Association: gene-cell line associations by differential expression of gene across cell lines
Measurement: gene expression by microarray

High expression (218):
SCGB1A1, SLC39A2, KRT77, KRT4, LY6D, KRT84, TSSK1B, STPG3, SERPINB13, KRT9, SLC52A1, TLR5, ZFP42, PSAPL1, FOXN1, AADACL2, PKP1, KLK13, ALPG, COQ9, RBM23, VSNL1, SPINK7, KRT1, KRT13,
DUOX1, IL1RN, PIAS1, FLG2, KRT36, CFAP52, CDH8, TINCR, TBX20, GSTP1, DYNC1LI2, GRHL3, TDRD5, FADD, GABRP, C1orf116, CHP2, S1PR5, CYP4B1, SPRR1A, SLC12A6, RHOV, CUL2, PP12613, DKFZP434J0226,
SULT2B1, MAB21L3, CLIC3, ALOX12B, NRG4, ERVW-1, MED11, GLTP, SDR9C7, MPDU1, TOM1L2, ADH1C, TGM1, RAPGEFL1, CLDN8, OVOL1, ADAMTSL5, CTTN, LOC440173, SPRR1B, USH1G, RXRA, KRTDAP, MUC4, ABCC5,
GJB6, CAPNS2, KRT17, EGFL6, LYLDT1, ZNF750, CDR2L, C14orf119, FZD10, TAS2R13, SERPINB3, PRRG4, ARHGEF37, NOTCH3, RPL3L, KCTD1, HES2, OLFML2A, PLA2G10, MAGEB2, LAG3, BNIPL, GTPBP8, SPINK5, GOT2,
RDH16, TMPRSS11E, WNT7B, PAX9, OR51B5, N4BP1, GPATCH2, MUC20, ATP13A4, MBOAT1, GAST, MYEOV, PCAT6, HEYL, FBLN1, MINK1, PKP3, TSBP1, KRT5, DSC3, CIMAP1C, BCL2L2, MPPED2, PPFIA1, SPRR2C,
TRIM29, RNF167, LYPD3, IRF6, MAB21L4, SPRR2A, MYH14, CLCA4, LIAT1, ATP1B3, ALDH3B2, AP1G2, EZHIP, SMTNL1, NAB1, TENT5B, PRIMPOL, COQ4, ATP6V1B1, LINC00479, ZG16, RDH12, WNT4, BRINP3, VPS35,
ZNF385A, B4GALT4, ADH7, SULT1E1, AQP3, NDUFS8, JUP, LINC00319, CLEC12B, WNT10A, GMPR2, KRT6C, HSD11B2, HOXC13, KLK10, PPP1CA, DCTN5, KLK8, XCL1, WDR72, KRT14, DSG1, CA1, PI3, FABP4,
MGST2, H2AC15, ZDHHC12, COX4I1, LOC100128840, NOS1AP, CFD, AGAP11, SERPINB10, PPL, COBLL1, ANAPC15, RHBDL2, SACK1B, RARG, LOC90246, KRT15, IVL, PSME3IP1, ALOX12P2, ALPP, ANKRD31, GBP6, SUSD4, NDUFC1,
SAMM50, KRT16, ATP6V1A, NLRP2, B4GALT5, TPPP3, ACSL1, UPK2, ZNF219, OTUD1, TTLL12, PITPNM3, TP53TG1, BEST2, PAX7, ADCY7, CFAP251, PGLYRP4

Low expression (183):
PITRM1, GPBP1, PLGRKT, LOC100288123, SLC26A8, C2CD2L, OPN1SW, POFUT2, ZNF430, FAM174A, DIP2A, KIF2A, ZNF23, DPY19L3, ZNF529, ZNF875, CCM2, ZNF501, ZNF621, ERCC8, APOOL, RNASE11, SCAF4, PXT1, UBE2D4,
SIM1, IRGQ, NEUROD2, C19orf47, CCT6A, RRM2B, TMCO5A, ZMIZ2, PBDC1, ZNF567, CCDC81, EWSAT1, ZNF37A, ZNF260, RSAD1, VWA3B, MTREX, GCGR, ITGA8, CHIT1, ATP4B, RNF214, CLEC2L, DIMT1, C20orf173,
EXOC4, C2orf76, LOC100506790, CWC27, ARHGEF9, DYNC2I1, BAZ1B, USP15, C19orf12, NOCT, TMEM239, URI1, LPIN2, KLHL34, PAAF1, IPO11, ZNF292, DHX29, LINC00523, PELO, ZNF85, STMP1, NTAQ1, ZSCAN30, SREK1IP1,
CCDC107, ZNF160, ZSCAN16, GRINA, FGL1, DENND4B, FANCF, DDX6, TRAF1, PTP4A1, KDM4D, MAGEC1, H2AZ2, NUDCD3, CDH22, SALL2, ZNF468, SLC35B4, OGG1, HEXA, FBXO43, FRS3, ZNF34, ZNF700, MZT1,
UBA2, LOC100505715, MED29, TRIM46, CDC42BPG, IGHV1-46, MYH2, HCG22, DDHD2, SPCS2, MTNR1A, ZNF250, COQ10A, MOCS2, MALT1, PKN1, TMED4, HSPA13, CCR4, ZNF585B, SHH, SIK2, ZNF561, ERBIN, HAP1,
PHTF2, FLJ40288, RBM33, CAPZA2, ZNF816, C5orf34, PDGFRL, TMEM231, ETV5, ANPEP, HIPK1, NFKBIE, ZNF84, ZBTB11, TRAPPC13, SLC4A2, WFDC9, IFRD1, CXCR6, FAM186B, AFP, ENTPD1, RSF1, DORIP1, GAS2L2,
ESAM, ZNF614, SNX22, LY6H, ZNF226, ZIM2, LTA, ZNF573, ZNF571, PRRT3, ZNF837, ZNF670, ENTPD6, SLC25A48, ERI1, NIPA1, ACO1, P2RY4, HYOU1, COL9A1, MACF1, LIN37, SPIN4, FBXO41, SEC61G,
ARL13B, SVIP, LAMP5, UPRT, ZNF383, LMNTD1, SEC22B, NCKIPSD
